# sarcomerogenesis

Organism: Bos taurus
Source: Gene Ontology annotations
Aspect: biological process
Evidence codes: IBA biological aspect of ancestor

The process in which sarcomeres are added in series within a fiber.

Genes annotated directly (1):
- TCAP (titin-cap): involved in, IBA

Identifier: GO:0048769
Synonyms: myofibril production
Parent terms: is a actomyosin structure organization; part of myofibril assembly
